pore complex
Sus scrofa, Gene Ontology annotations

A protein complex providing a discrete opening in a membrane that allows the passage of gases and/or liquids.

Identifier: GO:0046930
Synonyms: pore
Parent terms: is a membrane protein complex
Child terms with annotated genes: membrane attack complex (7); mitochondrial permeability transition pore complex (8)
Aspect: cellular component
Evidence codes: IBA biological aspect of ancestor; IEA electronic annotation

Genes annotated directly (1):
- PLEKHA7 (pleckstrin homology domain containing A7): part of, IBA; IEA

Genes annotated directly: part of, IEA (5):
ADAM10, BAX, KDSR, PDZD11, TSPAN33

Further genes annotated to more specific terms (14):
PPIF SLC25A4 SPG7 C6 C8G SLC25A31 C8B C9 VDAC1 C8A C5 SLC25A6 C7 SLC25A5
